Gene set: Bone Marrow-L1-Other T
Species: Homo sapiens
Database: Enrichr library Azimuth 2023
Set type: marker genes of a cell type
Resource: https://azimuth.hubmapconsortium.org/

Genes (9):
- TNFRSF25 (TNF receptor superfamily member 25)
- MAF (MAF bZIP transcription factor)
- IL7R (interleukin 7 receptor)
- RORA (RAR related orphan receptor A)
- SPOCK2 (SPARC (osteonectin), cwcv and kazal like domains proteoglycan 2)
- GZMK (granzyme K)
- LYAR (Ly1 antibody reactive)
- ZFP36L2 (ZFP36 like 2 zinc finger CCCH-type)
- KLRB1 (killer cell lectin like receptor B1)
